# ZBTB12 (zinc finger and BTB domain containing 12)

Organism: Homo sapiens
Source: ChEA3 tissue library, muscle
Content: genes co-expressed with the factor in samples of this tissue

Co-expressed genes (300):
SOX12, PBX2, SYNGAP1, HNRNPA0, LLGL1, CPSF1, DVL2, ATXN7L3, SLC25A6, ZNF512B, WDR6, NISCH, FBXL19, SMO, EHMT2, LDB1, SALL2, NINL, STRN4, RUSF1, PAK4, OPRL1, HNRNPUL1, FGD1, SIX5,
RBM15B, HIRA, ZBTB22, SSBP3, CSK, PHF13, MTA1, TRIM28, RTL5, SRC, TSC22D4, PRRC2A, ERF, MACROH2A2, SPINDOC, DVL3, APH1A, RNF44, EPOR, COQ8B, PRMT6, MLLT1, TNRC18, RAI1, POLDIP3,
RNF224, BRSK1, PYGO2, KHSRP, PCGF2, CCDC102A, ADGRL1, ZMYM3, SREBF2, U2AF2, DCAF7, SUPT5H, IFT140, RHBDL1, SMARCB1, TEAD3, ZCCHC3, ARHGAP39, NSMF, PRKAR1B, TMEM198, KHDRBS1, PCED1A, EXOC7, ATN1,
RHOT2, DGCR2, TRAF7, SEPTIN8, NLGN3, ARMCX6, TEAD2, MEN1, TCF3, SF3A2, MEIS3P2, ARHGEF17, PNMA6A, FZD2, NRSN2, GPSM1, PRRC2B, IRF2BPL, NHSL3, HAPLN4, ZC3H7B, STK36, PRXL2B, MTCH1, MGAT3,
ATXN2L, NME4, TRIM27, PHC1, FAM171A1, CBX8, TTYH3, HACL2, RBM10, GID8, SMIM1, RAVER1, DLG4, WIZ, IP6K1, FOXP4, VANGL2, LRFN1, PCSK4, UNC119, PIGQ, ZMIZ1, ACIN1, RP11-216L13.17, SAMD4B,
NIPSNAP1, PGAP6, TGIF2, PNMA3, MEGF8, AKT1, RING1, SLC39A7, ISYNA1, FKBP8, TMEM200B, MED22, SHC2, NONO, TSPAN9, NAT14, SPPL3, FAM168B, MEX3A, ZNF48, KNDC1, MARCKSL1, PRKCSH, AP2A2, ZNF446,
EFNB3, CABIN1, TNPO2, CERS4, SCAP, PSKH1, PACS1, ROR2, CPLANE2, AP3D1, ADGRB2, LRRC41, NDOR1, CYTH2, MATCAP1, CTC-281F24.5, NYNRIN, ZNF618, ZNF513, TMEFF1, ZNF467, CMTM3, CNPY3, SACK1H, PTMS,
TMEM127, LPAR2, BCL9, COL18A1, CUL7, PIK3R2, DXO, TMEM240, FLOT2, TMEM98, EPHB4, CCDC183, LRRC75B, CERK, TM9SF4, PLCG1, PATZ1, ERBB2, DLG3, TMEM185A, KCTD15, ITM2C, ZNF837, AGRN, MROH6,
ZNF219, DNAL4, WLS, CDK20, ZFP36L1, ELFN1, CDK9, LMTK3, CNOT3, CBX6, CBX4, AJM1, SLC25A29, NT5DC2, DHRS13, GNA12, UBE2I, SLC35E2B, PCNX3, SF3B2, KDELR1, SV2A, HNRNPK, CCDC8, DCST2,
GNB2, DDR1, PITPNA, DPP7, HNRNPUL2-BSCL2, HSD17B14, AGAP3, SEC24C, TMEM259, PLD3, CPNE1, ATF6B, PPP6R1, TMEM51, LARP1, C20orf96, BSG, RTL6, SLC26A11, PTH1R, MINK1, BMF, RPL18, MST1P2, FBH1,
VPS37D, EGLN2, ARAP1, ZNF384, SAMD10, CBX2, IGF2BP2, ZMIZ2, ARF3, TELO2, GCK, SENP3, CDC42BPG, SSBP4, EEIG1, CALM3, FUBP3, CIC, GABBR1, TRIM11, BCL9L, SLC75A1, GPR162, UPF1, CLSTN3,
SND1, C1orf159, PTDSS2, CANT1, B3GNT8, NLGN2, GPR107, AKIRIN1, SEPTIN5, SPIN1, PLXNB2, MLF2, PJA1, HCN3, MST1, LZTS2, NECTIN2, PPP2R1A, MAPK7, TRIP6, SMARCE1, SLC27A3, SPMIP4, CSNK1D, UBA1
